# PDS5A

Organism: Homo sapiens
Source: miEAA, NPInter precursor

microRNAs (3):
- hsa-mir-30c-1
- hsa-mir-196a-2
- hsa-mir-216b
